Transcription factor: OVOL3 (ovo like zinc finger 3)
Species: Homo sapiens
Database: ChEA3 tissue library, other lower GI
Content: genes co-expressed with the factor in samples of this tissue

Co-expressed genes (300):
TAF9P3, KRT75, MAGEA11, CTC-432M15.3, IGFL1, MAGEC2, CRIPTOP7, SPOCK2, RP1-253B10.1, GJA8, FLG, LRRN4, CTD-2127O16.2, RP11-554D14.4, SSX1, LEUTX, TRIM49C, HOXC13, RP11-432M8.17, TRIM49, SUMO2P1, MAGEC1, IGFL1P1, CLDN16, PRAMEF2,
SOSTDC1, AC009237.17, AC009238.7, RP11-548K12.4, TRBV5-4, RP11-432M8.11, FOXR2, MRPL45P1, CTC-459F4.7, TRIM49D1, WFDC9, CT47A7, RP11-688H10.1, TRIM53AP, MRGPRX1, OR2T3, RP11-807H22.6, RP11-529A4.4, TRIM53BP, MARK2P5, TRIM53CP, RP4-789D17.4, TRIM43, H2AC9P, AC093698.4,
KRT6A, TRBV5-7, PRAMEF27, PRAMEF5, LONRF2P1, ABLIM1, CDH6, AC005758.1, SSX2, TRBV7-4, RP11-366M4.19, PRDM13, RP11-554D14.3, TRBV5-8, OR13K1P, MYL7, PRAMEF34P, RP11-322L17.1, GPR45, EYA4, RP11-415I12.2, AC002075.3, MAGEA12, TRIM51BP, CARS1P2,
UPK3B, PDSS1P2, MRPL49P2, SOD2P1, BCRP9, AP000705.6, FKBP1AP2, RP11-321E2.8, RP4-775C13.3, OR2T2, SBK2, DHFRP1, AC009237.16, ACTN4, RP11-447G11.1, WNT10A, KRT80, RP11-811I15.1, MBD3L2, WFDC10A, GTF3AP2, SLC38A8, AC254944.1, HMGN1P17, RP11-466C23.5,
AMBN, GYG1P2, RP11-432M8.9, RP11-134E15.1, PRAMEF12, MTND2P23, SSU72L4, UBTFL3, RP11-548B3.3, SLC6A15, RP11-69L16.6, RP11-698E18.1, KLK5, KRTAP19-7, PRPF19P1, RARRES2P8, RP11-478L17.1, SSU72L1, RP11-321E2.13, RP11-25D10.2, CLDN1, H2BW1, RP11-432M8.8, OR7E19P, MBD3L3,
OR5AW1P, OR2T11, TRBV7-7, GAL3ST3, FSCB, FAT2, AC090774.2, RP1-179P9.3, YBX1, AC009238.8, SLC7A5, RDH8, CTB-161J7.2, AC104389.32, TRBV17, GRIN2B, TARDBPP1, SNRPD2P2, RP11-746M1.2, GNG5B, RP11-252I13.1, PRAMEF8, SSU72L6, PDCL2, SELENOV,
PODXL, RP11-560I19.2, SLC48A1, BP-2171C21.5, TRBV12-2, TBX20, TENT5D, ALPK2, RP11-123C21.1, RP11-167P23.4, RP11-419C19.1, CTD-2535P7.2, PRAMEF4, RP11-1079J22.1, RP11-1324A7.2, RP11-476J6.1, RP11-547M24.1, RP5-862P8.3, RGS7, EMX1, RP11-286B5.1, TRBV12-5, RP11-702C7.2, RP11-554D14.5, CES5AP1,
RP11-9G10.1, RP11-12D5.3, SSX2B, NDUFB4P9, EPHA7, RP4-663N10.2, NKX2-4, OR51M1, CPNE4, HIGD1AP15, AKAP8P1, MAGEA3, MBD3L4, HMGN3P1, RNASEH1P2, RP11-548K12.10, WFDC13, CTC-534B23.1, ZIC2, COL11A1, OR2W3, AC000362.1, TEX36, PPP4R3C, SCGB1C2,
ZNF619P1, OR2G6, RP11-188I24.1, AC006262.11, RP11-735A19.2, EPCIP, CALHM4, TRBV7-8, FGF18, OR51B8P, ABCA4, PLK2, RP5-1158E12.2, RP11-50D9.4, CAPNS1, ZIC5, AC079741.2, TRBV12-1, OR2T34, RP11-536C10.26, ANKRD1, VIT, YWHAEP1, HMGA1P7, GRID2,
LL0XNC01-138C3.2, CDH2, RP11-1113L8.6, RPL31P61, LSM12P1, ZIC4, OR11N1P, ZFP64P1, AKT2, PRAMEF7, ATP6V1E1P1, OR10A3, LGALS14, CRLS1, DLX4, ANKH, AC021876.4, PCDHGC4, VN1R28P, RP11-321E2.10, ZIC1, SAMD4B, RPSAP44, RASSF8, TRIM43B,
RP11-680E19.2, AC004006.2, OR2T32P, RP11-561N12.2, GPI, APLP1, TRIM48, CDK15, RP11-520B13.8, ST13P14, SIGLEC30P, PI3, OR1F1, PRAMEF14, PCDHAC2, SPINT2, CPA4, AC009517.2, RP11-287D1.3, PIGCP2, RP11-731C17.1, CTD-2515C13.1, RP11-241F15.5, CTD-2311B13.10, C13orf42,
NMU, SNRPBP1, SERPINB12, CSE1L, YPEL5P1, PSMC1P4, POM121L2, RP11-927P21.6, RP11-689E3.2, SPON1, KLF18, RP11-351I24.3, SYS1-DBNDD2, RP11-417N10.5, RP5-1163L11.2, ENTREP2, LOC401913, USP17L13, ALX4, TRBV7-5, UCHL1, TAS2R40, RP11-344E13.1, RPS15AP18, RP11-305F5.2
